Organism: Mus musculus
Source: Alliance of Genome Resources curated wild-type expression
Aspect: anatomical structure

Genes expressed here (2):
- Ltbp2 (latent transforming growth factor beta binding protein 2): (TS28, immunohistochemistry) PMID:19361779
- Myoc (myocilin): (TS28, immunohistochemistry) PMID:14749932

Structure: eye trabecular meshwork
Identifier: EMAPA:36748
Parent terms: part of eye anterior segment
